Gene list: Small Spleen MP:0000692
Species: Mus musculus
Database: Enrichr library MGI Mammalian Phenotype Level 4 2024
Set type: genes associated with a phenotype
Resource: http://www.informatics.jax.org/

Genes (206):
Abcc10, Abcc4, Acvr2b, Adamtsl3, Adnp2, Afdn, Ahr, Akap13, Alox5, Aloxe3, Alpl, Amelx, Amtn, Anxa1, Apobec1, Arg2, Arhgap28, Arhgef2, Asic2, Asxl1, Atm, Bcl2, Blnk, Bmi1, Bnip5,
C4ORF19, Cacna2d1, Cacna2d2, Cacnb4, Calb1, Camk4, Ccn3, Cdk6, Cfc1, Champ1, Cited2, Col10a1, Col27a1, Colec12, Csf1, Cst6, Ctc1, Cxadr, Cyp1a1, Dach2, Dagla, Ddost, Drd3, Duox2, Ebf1,
Ebf2, Eif2ak2, Epha3, Ephb1, Ephb2, Ets1, Evc2, Eya2, Faim2, Fgf23, Fkbp11, Fkbp4, Foxn1, Foxr1, Fxr1, Gabra5, Garem1, Gars1, Ghr, Glb1, Glra1, Got2, Gpatch3, Gpatch4, Gpc3,
GULOP, Hells, Hhip, Hook1, Hormad2, Htra2, Ica1, Icosl, Igfbp2, Ikbkg, Il7, Jade2, Jak3, Kcnt1, Kcnt2, Kdm1a, Kdm3a, Kif9, Kl, Klhl1, Klhl6, Kmt2e, Lamp1, Lhcgr, Lig4,
Lmna, Lrfn2, Lrrc8a, M6pr, Maf, Pcm1, Mcl1, Mdc1, Med28, Mettl14, Mgst2, Msi2, Msto1, Mtor, Mybl1, Naa10, Nexmif, Nfkbia, Nkx2-3, Nlrx1, Nodal, Nol3, Notum, Npr2, Npy1r,
Nsd3, Nucb1, Odad2, Ormdl3, Pabir2, Pah, Pcgf2, Pdpk1, Pebp1, Pfdn1, Phf20, Phka1, Phrf1, Pik3cd, Pitx2, Pknox2, Plxna4, Plxnc1, Pole3, Pole4, Polq, Ppil1, Ppp1r18, Prdm8, Prkdc,
Prl3d1, Prss33, Psd, Pspc1, Ptp4a1, Ptp4a3, Pttg1, Pura, Rab13, Rabgap1, Rag2, Rbm20, Rfk, Rhbdf1, Rpl27a, Runx1, Satb1, Septin5, Six1, Skida1, Slc12a5, Slc19a1, Slc37a4, Slc40a1, Slc4a10,
Smad3, Snx27, Spink1, Sppl2a, Srd5a2, Srsf5, Sstr2, Stag1, Tcf21, Tgfb1, Timp4, Tk1, Tle3, Tmem248, Tmem45a, Tnfaip8, Tnfrsf11b, Tns3, Top2a, Top2b, Tpo, Trp53, Ubqln4, Wnt2b, Wwox,
Xrcc5, Xrcc6, Zbtb16, Zeb1, Zfp281, Zfp629
